Gene list: DARPP-32 events
Species: Homo sapiens
Database: Harmonizome dataset Reactome Pathways 2024
Link: https://reactome.org/PathwayBrowser/#/R-HSA-180024
Set type: pathway
Association: protein-pathway associations from curated pathways
Measurement: association by literature curation

Genes (24):
- CALM1 (calmodulin 1)
- CDK5 (cyclin dependent kinase 5)
- PDE4A (phosphodiesterase 4A)
- PDE4B (phosphodiesterase 4B)
- PDE4C (phosphodiesterase 4C)
- PDE4D (phosphodiesterase 4D)
- PPP1CA (protein phosphatase 1 catalytic subunit alpha)
- PPP1R1B (protein phosphatase 1 regulatory inhibitor subunit 1B)
- PPP2CA (protein phosphatase 2 catalytic subunit alpha)
- PPP2CB (protein phosphatase 2 catalytic subunit beta)
- PPP2R1A (protein phosphatase 2 scaffold subunit Aalpha)
- PPP2R1B (protein phosphatase 2 scaffold subunit Abeta)
- PPP2R5D (protein phosphatase 2 regulatory subunit B'delta)
- PPP3CA (protein phosphatase 3 catalytic subunit alpha)
- PPP3CB (protein phosphatase 3 catalytic subunit beta)
- PPP3CC (protein phosphatase 3 catalytic subunit gamma)
- PPP3R1 (protein phosphatase 3 regulatory subunit B, alpha)
- PRKACA (protein kinase cAMP-activated catalytic subunit alpha)
- PRKACB (protein kinase cAMP-activated catalytic subunit beta)
- PRKACG (protein kinase cAMP-activated catalytic subunit gamma)
- PRKAR1A (protein kinase cAMP-dependent type I regulatory subunit alpha)
- PRKAR1B (protein kinase cAMP-dependent type I regulatory subunit beta)
- PRKAR2A (protein kinase cAMP-dependent type II regulatory subunit alpha)
- PRKAR2B (protein kinase cAMP-dependent type II regulatory subunit beta)
